GO term: positive regulation of MyD88-dependent toll-like receptor signaling pathway
Species: Bos taurus
Database: Gene Ontology annotations
Description: Any process that activates or increases the frequency, rate, or extent of MyD88-dependent toll-like receptor signaling pathway.
Identifier: GO:0034126
Synonyms: positive regulation of MyD88-dependent TLR signaling pathway; positive regulation of MyD88-dependent toll-like receptor signalling pathway
Parent terms: is a positive regulation of toll-like receptor signaling pathway; is a regulation of MyD88-dependent toll-like receptor signaling pathway
Regulates: positively regulates MyD88-dependent toll-like receptor signaling pathway
Aspect: biological process
Evidence codes: IEA electronic annotation

Genes annotated directly (1):
- CCDC134 (coiled-coil domain containing 134): involved in, IEA
